# PD178180

Organism: Homo sapiens
Source: Probes & Drugs

Targets (11):
- HDAC1 (histone deacetylase 1): biochemical pActivity 6.0
- HDAC10 (histone deacetylase 10): biochemical pActivity 6.0
- HDAC11 (histone deacetylase 11): biochemical pActivity 6.0
- HDAC2 (histone deacetylase 2): biochemical pActivity 6.0
- HDAC3 (histone deacetylase 3): biochemical pActivity 6.0
- HDAC4 (histone deacetylase 4): biochemical pActivity 6.0
- HDAC5 (histone deacetylase 5): biochemical pActivity 6.0
- HDAC6 (histone deacetylase 6): biochemical pActivity 6.0
- HDAC7 (histone deacetylase 7): biochemical pActivity 6.0
- HDAC8 (histone deacetylase 8): biochemical pActivity 6.0
- HDAC9 (histone deacetylase 9): biochemical pActivity 6.0
